regulation of bicellular tight junction assembly
Sus scrofa, Gene Ontology annotations

Any process that modulates the frequency, rate or extent of tight junction assembly.

Identifier: GO:2000810
Synonyms: regulation of tight junction formation
Parent terms: is a regulation of cell junction assembly
Regulates: regulates bicellular tight junction assembly
Child terms with annotated genes: negative regulation of bicellular tight junction assembly (1); positive regulation of bicellular tight junction assembly (5)
Aspect: biological process
Evidence codes: IEA electronic annotation

Genes annotated directly: involved in, IEA (5):
- F11R (F11 receptor)
- MYO1C (myosin IC)
- PRKCH (protein kinase C eta)
- SNAI1 (snail family transcriptional repressor 1)
- SNAI2 (snail family transcriptional repressor 2)

Further genes annotated to more specific terms (6):
- EPHA2 (EPH receptor A2)
- GCG (glucagon)
- GDF2 (growth differentiation factor 2)
- LOC102166225 (nephrocystin-4)
- NPHP1 (nephrocystin 1)
- TNF (tumor necrosis factor)
